Organism: Homo sapiens
Source: CellMarker 2.0
Tissue: Stomach
Condition: normal

Marker genes (55):
- RSPO3 (R-spondin 3): single-cell sequencing (PMID 29802404)
- RTL5 (retrotransposon Gag like 5): reported as RGAG4; single-cell sequencing (PMID 29802404)
- NPB (neuropeptide B): single-cell sequencing (PMID 29802404)
- MICALL1 (MICAL like 1): single-cell sequencing (PMID 29802404)
- HACD1 (3-hydroxyacyl-CoA dehydratase 1): single-cell sequencing (PMID 29802404)
- CNN1 (calponin 1): single-cell sequencing (PMID 29802404)
- ADRA1D (adrenoceptor alpha 1D): single-cell sequencing (PMID 29802404)
- MVB12B (multivesicular body subunit 12B): single-cell sequencing (PMID 29802404)
- CFL2 (cofilin 2): single-cell sequencing (PMID 29802404)
- DIXDC1 (DIX domain containing 1): single-cell sequencing (PMID 29802404)
- BCL11A (BCL11 transcription factor A): single-cell sequencing (PMID 29802404)
- AK4 (adenylate kinase 4): single-cell sequencing (PMID 29802404)
- LDB3 (LIM domain binding 3): single-cell sequencing (PMID 29802404)
- ALDH1B1 (aldehyde dehydrogenase 1 family member B1): single-cell sequencing (PMID 29802404)
- KCNMB1 (potassium calcium-activated channel subfamily M regulatory beta subunit 1): single-cell sequencing (PMID 29802404)
- WFDC1 (WAP four-disulfide core domain 1): single-cell sequencing (PMID 29802404)
- SMG8 (SMG8 nonsense mediated mRNA decay factor): single-cell sequencing (PMID 29802404)
- PPP1R14A (protein phosphatase 1 regulatory inhibitor subunit 14A): single-cell sequencing (PMID 29802404)
- DHX35 (DEAH-box helicase 35): single-cell sequencing (PMID 29802404)
- OLR1 (oxidized low density lipoprotein receptor 1): single-cell sequencing (PMID 29802404)
- BMPER (BMP binding endothelial regulator): single-cell sequencing (PMID 29802404)
- RASSF3 (Ras association domain family member 3): single-cell sequencing (PMID 29802404)
- TAFA4 (TAFA chemokine like family member 4): reported as FAM19A4; single-cell sequencing (PMID 29802404)
- BARX1 (BARX homeobox 1): single-cell sequencing (PMID 29802404)
- SBSPON (somatomedin B and thrombospondin type 1 domain containing): single-cell sequencing (PMID 29802404)
- CAPS (calcyphosine): single-cell sequencing (PMID 29802404)
- TNFAIP8 (TNF alpha induced protein 8): single-cell sequencing (PMID 29802404)
- FBXO32 (F-box protein 32): single-cell sequencing (PMID 29802404)
- LAMA5 (laminin subunit alpha 5): single-cell sequencing (PMID 29802404)
- ACTC1 (actin alpha cardiac muscle 1): single-cell sequencing (PMID 29802404)
- VSNL1 (visinin like 1): single-cell sequencing (PMID 29802404)
- HSPB8 (heat shock protein family B (small) member 8): single-cell sequencing (PMID 29802404)
- LRRFIP2 (LRR binding FLII interacting protein 2): single-cell sequencing (PMID 29802404)
- TMEM51 (transmembrane protein 51): single-cell sequencing (PMID 29802404)
- P2RX4 (purinergic receptor P2X 4): single-cell sequencing (PMID 29802404)
- SLC2A4 (solute carrier family 2 member 4): single-cell sequencing (PMID 29802404)
- RPRD1B (regulation of nuclear pre-mRNA domain containing 1B): single-cell sequencing (PMID 29802404)
- WIF1 (Wnt inhibitory factor 1): single-cell sequencing (PMID 29802404)
- SETD1B (SET domain containing 1B, histone lysine methyltransferase): single-cell sequencing (PMID 29802404)
- LRP5 (LDL receptor related protein 5): single-cell sequencing (PMID 29802404)
- SRF (serum response factor): single-cell sequencing (PMID 29802404)
- PIPOX (pipecolic acid and sarcosine oxidase): single-cell sequencing (PMID 29802404)
- NRXN3 (neurexin 3): single-cell sequencing (PMID 29802404)
- CFAP221 (cilia and flagella associated protein 221): single-cell sequencing (PMID 29802404)
- TMEM47 (transmembrane protein 47): single-cell sequencing (PMID 29802404)
- BCL2 (BCL2 apoptosis regulator): single-cell sequencing (PMID 29802404)
- IL17B (interleukin 17B): single-cell sequencing (PMID 29802404)
- YBEY (ybeY metalloendoribonuclease): single-cell sequencing (PMID 29802404)
- CORO1C (coronin 1C): single-cell sequencing (PMID 29802404)
- SGCA (sarcoglycan alpha): single-cell sequencing (PMID 29802404)
- TIMM17A (translocase of inner mitochondrial membrane 17A): single-cell sequencing (PMID 29802404)
- SLC24A3 (solute carrier family 24 member 3): single-cell sequencing (PMID 29802404)
- NFIX (nuclear factor I X): single-cell sequencing (PMID 29802404)
- GBP2 (guanylate binding protein 2): single-cell sequencing (PMID 29802404)
- LIMS2 (LIM zinc finger domain containing 2): single-cell sequencing (PMID 29802404)

Cell type: Pit progenitor cell, Stomach
Papers: Tracing the temporal-spatial transcriptome landscapes of the human fetal digestive tract using single-cell RNA-sequencing. Nature cell biology 2018 (PMID 29802404)
